Organism: Drosophila melanogaster
Source: FlyEnrichr library GO Molecular Function 2018
Set type: genes annotated to a Gene Ontology molecular function

Genes (11):
CG10864, CG1688, CG34396, CG42340, CG42594, CG43155, galene, Ork1, sand, Task6, Task7

Gene list: leak channel activity (GO:0022840)
